# nonepidermolytic palmoplantar keratoderma

Organism: Homo sapiens
Source: Harmonizome dataset DISEASES Text-mining Gene-Disease Association Evidence Scores
Set type: disease
Association: gene-disease associations from automated text-mining of biomedical literature
Measurement: association by text-mining

A palmoplantar keratosis characterized by a well-demarcated, symmetric keratoderma located_in palms and located_in soles. (Human Disease Ontology, DOID_0050428)

Genes (36):
KRT16, RHBDF2, DNAH17, HID1, KRT9, KRTAP11-1, SEC14L1, EVPL, HELZ, CYGB, KRT81, KRT2, LORICRIN, KRT86, GALR2, RARG, AMER1, AANAT, ADAM17, KRT6A, SEPTIN9, GJB2, SRSF2, DSP, AQP5,
TK1, DSG1, SLPI, CELA1, CELA3B, IKBKG, RTEL1, BIRC5, FLG, FLNA, LCK
